Curated Gene Ontology annotations of one organism
Evidence codes: ISS sequence or structural similarity

mitochondrial inner membrane (cellular component, GO:0005743)
- MT-CYB (Cytochrome b): located in, ISS

Organism: Ochotona rufescens
